Gene list: gstm4
Organism: Homo sapiens
Source: Harmonizome dataset GeneRIF Biological Term Annotations
Set type: biological term
Association: gene-biological term associations from literature-supported statements describing functions of genes
Measurement: association by literature curation
glutathione S-transferase mu 4. Cytosolic and membrane-bound forms of glutathione S-transferase are encoded by two distinct supergene families. At present, eight distinct classes of the soluble cytoplasmic mammalian glutathione S-transferases have been identified: alpha, kappa, mu, omega, pi, sigma, theta and zeta. This gene encodes a glutathione S-transferase that belongs to the mu class. The mu class of enzymes functions in the detoxification of electrophilic compounds, including carcinogens, therapeutic drugs, environmental toxins and products of oxidative stress, by conjugation with glutathione. The genes encoding the mu class of enzymes are organized in a gene cluster on chromosome 1p13.3 and are known to be highly polymorphic. These genetic variations can change an individual's susceptibility to carcinogens and toxins as well as affect the toxicity and efficacy of certain drugs. Diversification of these genes has occurred in regions encoding substrate-binding domains, as well as in tissue expression patterns, to accommodate an increasing number of foreign compounds. Multiple transcript variants, each encoding a distinct protein isoform, have been identified. [provided by RefSeq, Jul 2008] (NCBI Entrez Gene Database, 2948)

Genes (7):
ABCC4, GSTA5, GSTM4, GSTM1, GSTT1, GSTM2, EWSR1
